Set: Pulmonary Disease, Chronic Obstructive
Species: Homo sapiens
Database: Harmonizome dataset CTD Gene-Disease Associations
Link: http://ctdbase.org/detail.go?type=disease&acc=MESH:D029424
Set type: disease
Association: gene-disease associations by manual literature curation
Measurement: association by literature curation

Genes (89):
- HTR2A (5-hydroxytryptamine receptor 2A)
- FAM13A (family with sequence similarity 13 member A)
- CD8A (CD8 subunit alpha)
- CYP1A1 (cytochrome P450 family 1 subfamily A member 1)
- CYP1A2 (cytochrome P450 family 1 subfamily A member 2)
- NOS3 (nitric oxide synthase 3)
- TNF (tumor necrosis factor)
- HDAC2 (histone deacetylase 2)
- NOS2 (nitric oxide synthase 2)
- MMP1 (matrix metallopeptidase 1)
- MMP14 (matrix metallopeptidase 14)
- SOD3 (superoxide dismutase 3)
- TRPV4 (transient receptor potential cation channel subfamily V member 4)
- CXCL8 (C-X-C motif chemokine ligand 8)
- RAPGEF3 (Rap guanine nucleotide exchange factor 3)
- TGFB1 (transforming growth factor beta 1)
- SERPINA1 (serpin family A member 1)
- EPHX1 (epoxide hydrolase 1)
- MMP9 (matrix metallopeptidase 9)
- COPD (Pulmonary disease, chronic obstructive, severe early-onset)
- TNNT2 (troponin T2, cardiac type)
- TP53 (tumor protein p53)
- HMOX1 (heme oxygenase 1)
- IL1B (interleukin 1 beta)
- IL6 (interleukin 6)
- IL13 (interleukin 13)
- CSF2 (colony stimulating factor 2)
- ADRB1 (adrenoceptor beta 1)
- THY1 (Thy-1 cell surface antigen)
- CCL3 (C-C motif chemokine ligand 3)
- MAPK1 (mitogen-activated protein kinase 1)
- CCL5 (C-C motif chemokine ligand 5)
- IL10 (interleukin 10)
- SLC22A3 (solute carrier family 22 member 3)
- SOD2 (superoxide dismutase 2)
- MAPK3 (mitogen-activated protein kinase 3)
- CD44 (CD44 molecule (IN blood group))
- ACTA2 (actin alpha 2, smooth muscle)
- VCAM1 (vascular cell adhesion molecule 1)
- CCL11 (C-C motif chemokine ligand 11)
- FN1 (fibronectin 1)
- CCL2 (C-C motif chemokine ligand 2)
- S100A9 (S100 calcium binding protein A9)
- ADRB2 (adrenoceptor beta 2)
- EDN1 (endothelin 1)
- MPO (myeloperoxidase)
- NPPB (natriuretic peptide B)
- TLR4 (toll like receptor 4)
- SPP1 (secreted phosphoprotein 1)
- CLU (clusterin)
- FGF2 (fibroblast growth factor 2)
- IL4 (interleukin 4)
- BCL2 (BCL2 apoptosis regulator)
- PPARGC1A (PPARG coactivator 1 alpha)
- STAR (steroidogenic acute regulatory protein)
- PPARG (peroxisome proliferator activated receptor gamma)
- F3 (coagulation factor III, tissue factor)
- CAT (catalase)
- NFKBIA (NFKB inhibitor alpha)
- SLC5A1 (solute carrier family 5 member 1)
- AOC1 (amine oxidase copper containing 1)
- IL1A (interleukin 1 alpha)
- BDKRB1 (bradykinin receptor B1)
- SFTPB (surfactant protein B)
- CASP3 (caspase 3)
- ICAM1 (intercellular adhesion molecule 1)
- RNASE3 (ribonuclease A family member 3)
- AGT (angiotensinogen)
- CCN2 (cellular communication network factor 2)
- IFNG (interferon gamma)
- TIMP1 (TIMP metallopeptidase inhibitor 1)
- IL18 (interleukin 18)
- GPX2 (glutathione peroxidase 2)
- LBP (lipopolysaccharide binding protein)
- NPPA (natriuretic peptide A)
- SIRT2 (sirtuin 2)
- NR3C1 (nuclear receptor subfamily 3 group C member 1)
- FOS (Fos proto-oncogene, AP-1 transcription factor subunit)
- DUSP1 (dual specificity phosphatase 1)
- GALNT4 (polypeptide N-acetylgalactosaminyltransferase 4)
- COL3A1 (collagen type III alpha 1 chain)
- ADRB3 (adrenoceptor beta 3)
- RB1 (RB transcriptional corepressor 1)
- THBD (thrombomodulin)
- CXCL10 (C-X-C motif chemokine ligand 10)
- PER2 (period circadian regulator 2)
- GSTM1 (glutathione S-transferase mu 1)
- VEGFA (vascular endothelial growth factor A)
- MYH7 (myosin heavy chain 7)
